Organism: Arabidopsis thaliana
Source: Gene Ontology annotations
Aspect: molecular function
Evidence codes: IBA biological aspect of ancestor; IEA electronic annotation

Genes annotated directly (3):
- AT5G07360 (Amidase family protein): contributes to, IBA
- GATB (GLU-ADT subunit B): contributes to, IBA | enables, IEA
- AT3G25660 (Amidase family protein): contributes to, IBA | enables, IEA

GO term: glutaminyl-tRNA synthase (glutamine-hydrolyzing) activity
Catalysis of the reaction: L-glutamine + glutamyl-tRNA(Gln) + ATP = L-glutamate + glutaminyl-tRNA(Gln) + phosphate + ADP.
Identifier: GO:0050567
Parent terms: is a carbon-nitrogen ligase activity, with glutamine as amido-N-donor; is a catalytic activity, acting on a tRNA
